# decreased mating type switching

Organism: Schizosaccharomyces pombe
Source: PomBase single-locus phenotype annotations

A cellular process phenotype observed in the vegetative growth phase of the life cycle in which the occurrence of mating type switching is decreased.

Genes whose perturbation gives this phenotype (245):
- adh4: adh4delta (deletion, reporter gene assay) PMID:29852001
- afg1: afg1delta (deletion, reporter gene assay) PMID:29852001
- alp13: alp13delta (deletion, Other) PMID:29852001
- arp8: arp8delta (deletion, reporter gene assay) PMID:29852001
- art1: art1delta (deletion, reporter gene assay) PMID:29852001
- asf1: asf1-1 (amino_acid_mutation, Not assayed or wild type, Other) PMID:21211723
- atg24: atg24delta (deletion, Other) PMID:29852001
- atg3: atg3delta (deletion, reporter gene assay) PMID:29852001
- atp1: atp1delta (deletion, Other) PMID:29852001
- atp16: atp16delta (deletion, Other) PMID:29852001
- atp17: atp17delta (deletion, Other) PMID:29852001
- atp2: atp2delta (deletion, Other) PMID:29852001
- atp25: atp25delta (deletion, Other) PMID:29852001
- atp4: atp4delta (deletion, Other) PMID:29852001
- atp5: atp5delta (deletion, Other) PMID:29852001
- atp7: atp7delta (deletion, Other) PMID:29852001
- avt5: avt5delta (deletion, reporter gene assay) PMID:29852001
- bcs1 (iron-sulfur protein assembly ATPase): bcs1delta (deletion, reporter gene assay) PMID:29852001
- brl2: brl2delta (deletion, Other) PMID:29852001
- bst1: bst1delta (deletion, Other) PMID:29852001
- bud20: bud20delta (deletion, reporter gene assay) PMID:29852001
- cbp1: cbp1delta (deletion, reporter gene assay) PMID:29852001
- cbp3: cbp3delta (deletion, Other) PMID:29852001
- cbs2: cbs2delta (deletion, Other) PMID:29852001
- cdc23 (MCM-associated protein Mcm10): cdc23-M36 (amino_acid_mutation, Not assayed or wild type, Other) PMID:30759238; cdc23-M30 (nucleotide_mutation, Not assayed or wild type, Other) PMID:30759238; cdc23-1E2 (amino_acid_mutation, Not assayed or wild type, Other) PMID:30759238
- cdt2: cdt2delta (deletion, Other) PMID:29852001
- cgr1 (CGR1 family ribosome biogenesis protein): cgr1delta (deletion, Other) PMID:29852001
- cho1: cho1delta (deletion, Other) PMID:29852001
- cid16: cid16delta (deletion, reporter gene assay) PMID:29852001
- ckb1: ckb1delta (deletion, reporter gene assay) PMID:29852001
- clr1: clr1delta (deletion, reporter gene assay) PMID:29852001
- clr2: clr2delta (deletion, reporter gene assay) PMID:29852001
- clr3: clr3delta (deletion, reporter gene assay) PMID:29852001
- clr4 (histone lysine H3-K9 methyltransferase (Suv39) Clr4): clr4delta (deletion, Other) PMID:21211723; clr4delta (deletion, reporter gene assay) PMID:29852001
- cnp3: cnp3delta (deletion, Other) PMID:29852001
- cnt5: cnt5delta (deletion, reporter gene assay) PMID:29852001
- cox5: cox5delta (deletion, Other) PMID:29852001
- cph1: cph1delta (deletion, Other) PMID:29852001
- cph2: cph2delta (deletion, Other) PMID:29852001
- csm1: csm1delta (deletion, Other) PMID:29852001
- cti1: cti1delta (deletion, Other) PMID:29852001
- cts2: cts2delta (deletion, Other) PMID:29852001
- cwf12 (protein Cwf12): cwf12delta (deletion, Other) PMID:29852001
- cyp8: cyp8delta (deletion, reporter gene assay) PMID:29852001
- dbl7: dbl7delta (deletion, reporter gene assay) PMID:29852001
- dcn1: dcn1delta (deletion, Other) PMID:29852001
- dcw1: dcw1delta (deletion, reporter gene assay) PMID:29852001
- dis2: dis2delta (deletion, reporter gene assay) PMID:29852001
- dni1: dni1delta (deletion, Other) PMID:29852001
- dot2: dot2delta (deletion, Other) PMID:29852001
- dss1: dss1delta (deletion, Other) PMID:29852001
- elp2: elp2delta (deletion, Other) PMID:29852001
- elp3: elp3delta (deletion, reporter gene assay) PMID:29852001
- elp4: elp4delta (deletion, Other) PMID:29852001
- elp6: elp6delta (deletion, Other) PMID:29852001
- eme1: eme1delta (deletion, Other) PMID:29852001
- erd2: erd2delta (deletion, Other) PMID:29852001
- erg4: erg4delta (deletion, Other) PMID:29852001
- erp5: erp5delta (deletion, Other) PMID:29852001
- fab1: fab1delta (deletion, Other) PMID:29852001
- fim1: fim1delta (deletion, Other) PMID:29852001
- fkh1 (FKBP-type peptidyl-prolyl cis-trans isomerase Fkh1): fkh1delta (deletion, reporter gene assay) PMID:29852001
- fkh2: fkh2delta (deletion, reporter gene assay) PMID:29852001
- fyv7: fyv7delta (deletion, Other) PMID:29852001
- gap1: gap1delta (deletion, Other) PMID:29852001
- gar2: gar2delta (deletion, Other) PMID:29852001
- gcn3: gcn3delta (deletion, reporter gene assay) PMID:29852001
- grx3: grx3delta (deletion, reporter gene assay) PMID:29852001
- gsf1: gsf1delta (deletion, reporter gene assay) PMID:29852001
- hip1: hip1delta (deletion, Other) PMID:21211723
- hip3: hip3delta (deletion, Other) PMID:21211723; hip3delta (deletion, Other) PMID:29852001
- hip4 (histone H3.3-H4 chaperone, HIR complex subunit Hip4): hip4delta (deletion, Other) PMID:21211723; hip4delta (deletion, Other) PMID:29852001
- his7: his7delta (deletion, Other) PMID:29852001
- hit1: hit1delta (deletion, reporter gene assay) PMID:29852001
- hos2: hos2delta (deletion, reporter gene assay) PMID:29852001
- hsr1: hsr1delta (deletion, reporter gene assay) PMID:29852001
- hul5: hul5delta (deletion, reporter gene assay) PMID:29852001
- hus5: hus5delta (deletion, reporter gene assay) PMID:29852001
- hva22: hva22delta (deletion, reporter gene assay) PMID:29852001
- icp55: icp55delta (deletion, reporter gene assay) PMID:29852001
- ilv6: ilv6delta (deletion, Other) PMID:29852001
- img2: img2delta (deletion, reporter gene assay) PMID:29852001
- inv2: inv2delta (deletion, reporter gene assay) PMID:29852001
- lip2: lip2delta (deletion, Other) PMID:29852001
- lsg1: lsg1delta (deletion, Other) PMID:29852001
- lsk1: lsk1delta (deletion, reporter gene assay) PMID:29852001
- ltv1: ltv1delta (deletion, Other) PMID:29852001
- mam4: mam4delta (deletion, reporter gene assay) PMID:29852001
- map1: map1delta (deletion, Other) PMID:29852001
- mcm2: cdc19-P1 (amino_acid_mutation, Not assayed or wild type, Other) PMID:30759238
- mcm4 (MCM DNA helicase complex subunit Mcm4): cdc21-M68 (unknown, Not assayed or wild type, Other) PMID:30759238
- mcm6: mis5-268 (unknown, Not assayed or wild type, Other) PMID:30759238
- med20: med20delta (deletion, Other) PMID:29852001
- met16: met16delta (deletion, Other) PMID:29852001
- meu17: meu17delta (deletion, Other) PMID:29852001
- mic19: mic19delta (deletion, reporter gene assay) PMID:29852001
- mim1: mim1delta (deletion, Other) PMID:29852001
- mmp1: mmp1delta (deletion, Other) PMID:29852001
- mms1: mms1delta (deletion, Other) PMID:29852001
- mpn1: mpn1delta (deletion, reporter gene assay) PMID:29852001
- mrc1: mrc1delta (deletion, reporter gene assay) PMID:29852001
- mre11: mre11delta (deletion, Other) PMID:29852001
- mrh5: mrh5delta (deletion, Other) PMID:29852001
- msc1: msc1delta (deletion, cell growth assay) PMID:19164572
- msh2: swi8- (unknown, Not assayed or wild type, cell growth assay) PMID:6587363; swi8- (unknown, Not assayed or wild type, cell growth assay) PMID:24719968; msh2delta (deletion, Other) PMID:18388861; 1 more
- msh3: swi4- (unknown, Not assayed or wild type, cell growth assay) PMID:6587363; swi4- (unknown, Not assayed or wild type, cell growth assay) PMID:24719968; msh3delta (deletion, Other) PMID:29852001
- mtf2: mtf2delta (deletion, Other) PMID:29852001
- mug168: mug168delta (deletion, reporter gene assay) PMID:29852001
- mug58: mug58delta (deletion, reporter gene assay) PMID:29852001
- nab2: nab2delta (deletion, reporter gene assay) PMID:29852001
- nit1 (nitrilase superfamily protein): nit1delta (deletion, reporter gene assay) PMID:29852001
- nop52 (Nop52 family nucleolar protein): nop52delta (deletion, reporter gene assay) PMID:29852001
- nrm1: nrm1delta (deletion, reporter gene assay) PMID:29852001
- paf1: paf1delta (deletion, Other) PMID:29852001
- par1 (serine/threonine protein phosphatase PP2A regulatory subunit B-56 Par1): par1delta (deletion, Other) PMID:29852001
- pcf1: pcf1delta (deletion, reporter gene assay) PMID:29852001
- pdb1: pdb1delta (deletion, reporter gene assay) PMID:29852001
- pdc1: pdc1delta (deletion, reporter gene assay) PMID:29852001
- pdi2: pdi2delta (deletion, reporter gene assay) PMID:29852001
- pfh1: pfh1delta (deletion, Other) PMID:18388861
- php3: php3delta (deletion, Other) PMID:29852001
- php5 (CCAAT-binding factor complex histone fold subunit Php5): php5delta (deletion, Other) PMID:29852001
- pku80: pku80delta (deletion, Other) PMID:29852001
- pof3: pof3delta (deletion, reporter gene assay) PMID:29852001
- pol1: swi7-1 (amino_acid_mutation, Not assayed or wild type, cell growth assay) PMID:6587363; swi7- (unknown, Not assayed or wild type, cell growth assay) PMID:24719968
- ppn1: ppn1delta (deletion, Other) PMID:29852001
- psr1: psr1delta (deletion, reporter gene assay) PMID:29852001
- puc1: puc1delta (deletion, reporter gene assay) PMID:29852001
- pxd1 (protein Pdx1): pxd1delta (deletion, cell growth assay) PMID:25203555; pxd1delta (deletion, Other) PMID:29852001; pxd1delta108-226 (partial_amino_acid_deletion, Not assayed or wild type, cell growth assay) PMID:25203555
- pxr1: pxr1delta (deletion, reporter gene assay) PMID:29852001
- rad16: swi9- (unknown, Not assayed or wild type, cell growth assay) PMID:6587363; swi9- (unknown, Not assayed or wild type, cell growth assay) PMID:24719968; swi9- (unknown, Not assayed or wild type, Other) PMID:2598273; 2 more
- rad52: rad22- (unknown, Not assayed or wild type, Other) PMID:2598273
- rad57: rad57delta (deletion, Other) PMID:18388861; rad57delta (deletion, Other) PMID:29852001
- raf1: raf1delta (deletion, reporter gene assay) PMID:29852001
- rcf2: rcf2delta (deletion, Other) PMID:29852001
- rec15: rec15delta (deletion, Other) PMID:29852001
- rgf1: rgf1delta (deletion, reporter gene assay) PMID:29852001
- rgp1: rgp1delta (deletion, Other) PMID:29852001
- rho3: rho3delta (deletion, Other) PMID:29852001
- ric1: ric1delta (deletion, Other) PMID:29852001
- rik1: rik1delta (deletion, reporter gene assay) PMID:29852001
- rpl1101: rpl1101delta (deletion, Other) PMID:29852001
- rpl1201: rpl1201delta (deletion, Other) PMID:29852001
- rpl1601: rpl1601delta (deletion, reporter gene assay) PMID:29852001
- rpl1602 (60S ribosomal protein uL13): rpl1602delta (deletion, Other) PMID:29852001
- rpl2002: rpl2002delta (deletion, Other) PMID:29852001
- rpl2101: rpl2101delta (deletion, Other) PMID:29852001
- rpl2102: rpl2102delta (deletion, Other) PMID:29852001
- rpl2401 (60S ribosomal protein eL24): rpl2401delta (deletion, reporter gene assay) PMID:29852001
- rpl3001: rpl3001delta (deletion, Other) PMID:29852001
- rpl302: rpl302delta (deletion, reporter gene assay) PMID:29852001
- rpl3601 (60S ribosomal protein L36): rpl3601delta (deletion, reporter gene assay) PMID:29852001
- rpl3702: rpl3702delta (deletion, reporter gene assay) PMID:29852001
- rpl3703: rpl3703delta (deletion, reporter gene assay) PMID:29852001
- rpl3801: rpl3801delta (deletion, reporter gene assay) PMID:29852001
- rpl39: rpl39delta (deletion, Other) PMID:29852001
- rpl4301: rpl4301delta (deletion, reporter gene assay) PMID:29852001
- rpl501: rpl501delta (deletion, reporter gene assay) PMID:29852001
- rpl502: rpl502delta (deletion, Other) PMID:29852001
- rpl702: rpl702delta (deletion, reporter gene assay) PMID:29852001
- rpl801: rpl801delta (deletion, Other) PMID:29852001
- rpl902: rpl902delta (deletion, Other) PMID:29852001
- rpp101: rpp101delta (deletion, Other) PMID:29852001
- rpp102: rpp102delta (deletion, reporter gene assay) PMID:29852001
- rps002: rps002delta (deletion, Other) PMID:29852001
- rps1002: rps1002delta (deletion, reporter gene assay) PMID:29852001
- rps1202: rps1202delta (deletion, reporter gene assay) PMID:29852001
- rps2201 (40S ribosomal protein uS8): rps2201delta (deletion, reporter gene assay) PMID:29852001
- rps23: rps23delta (deletion, reporter gene assay) PMID:29852001
- rps2801: rps2801delta (deletion, reporter gene assay) PMID:29852001
- rps602: rps602delta (deletion, reporter gene assay) PMID:29852001
- rps901: rps901delta (deletion, Other) PMID:29852001
- rqt3: rqt3delta (deletion, reporter gene assay) PMID:29852001
- rrp14: rrp14delta (deletion, Other) PMID:29852001
- rrp17: rrp17delta (deletion, reporter gene assay) PMID:29852001
- rsn1: rsn1delta (deletion, Other) PMID:29852001
- rxt3 (Clr6 and Rpd3L histone deacetylase complex LCCL domain subunit Rxt3): rxt3delta (deletion, Other) PMID:29852001
- sbh1: sbh1delta (deletion, reporter gene assay) PMID:29852001
- sco1: sco1delta (deletion, Other) PMID:29852001
- sdh1: sdh1delta (deletion, reporter gene assay) PMID:29852001
- sds23: sds23delta (deletion, reporter gene assay) PMID:29852001
- sec71: sec71delta (deletion, Other) PMID:29852001
- sep1 (DNA-binding forkhead transcription factor Sep1): sep1delta (deletion, Other) PMID:29852001
- set2: set2delta (deletion, reporter gene assay) PMID:29852001
- sgo1: sgo1delta (deletion, Other) PMID:29852001
- sim3: sim3delta (deletion, Other) PMID:29852001
- sir2 (histone deacetylase, Sirtuin family, NAD-dependent Sir2): sir2delta (deletion, reporter gene assay) PMID:12867036; sir2delta (deletion, reporter gene assay) PMID:29852001
- slm9 (histone H3.3-H4 chaperone, HIR complex WD repeat subunit Hip2): slm9delta (deletion, Other) PMID:21211723
- spe1: spe1delta (deletion, Other) PMID:29852001
- spe2: spe2delta (deletion, Other) PMID:29852001
- spf1: spf1delta (deletion, reporter gene assay) PMID:29852001
- SPOM_SPAC11D3.10: SPAC11D3.10delta (deletion, reporter gene assay) PMID:29852001
- SPOM_SPAC11D3.15: oxp1delta (deletion, Other) PMID:29852001
- SPOM_SPAC1786.04: SPAC1786.04delta (deletion, reporter gene assay) PMID:29852001
- SPOM_SPAC227.17C (uncharacterized protein): rea1delta (deletion, Other) PMID:29852001
- SPOM_SPAC22E12.18: SPAC22E12.18delta (deletion, Other) PMID:29852001
- SPOM_SPAC23C11.06C (hydrolase): SPAC23C11.06cdelta (deletion, reporter gene assay) PMID:29852001
- SPOM_SPAC23C4.09C: SPAC23C4.09cdelta (deletion, reporter gene assay) PMID:29852001
- SPOM_SPAC25G10.01: SPAC25G10.01delta (deletion, reporter gene assay) PMID:29852001
- SPOM_SPAC26H5.09C (gfo/idh/mocA family oxidoreductase): SPAC26H5.09cdelta (deletion, reporter gene assay) PMID:29852001
- SPOM_SPAC6C3.03C: SPAC6C3.03cdelta (deletion, reporter gene assay) PMID:29852001
- SPOM_SPAPB24D3.08C: SPAPB24D3.08cdelta (deletion, reporter gene assay) PMID:29852001
- SPOM_SPAPJ695.01C (uncharacterized protein): SPAPJ695.01cdelta (deletion, reporter gene assay) PMID:29852001
- SPOM_SPBC16A3.02C: SPBC16A3.02cdelta (deletion, reporter gene assay) PMID:29852001
- SPOM_SPBC16H5.08C: SPBC16H5.08cdelta (deletion, reporter gene assay) PMID:29852001
- SPOM_SPBC428.15: SPBC428.15delta (deletion, Other) PMID:29852001
- SPOM_SPCC320.03: rgt1delta (deletion, reporter gene assay) PMID:29852001
- spp1: spp1-14 (unknown, Not assayed or wild type, Other) PMID:30759238; spp1-4 (unknown, Not assayed or wild type, Other) PMID:30759238
- spp2: spp2-8 (unknown, Not assayed or wild type, Other) PMID:30759238
- spt4: spt4delta (deletion, Other) PMID:29852001
- spt6: spt6delta (deletion, Other) PMID:29852001
- srb10 (mediator complex cyclin-dependent protein kinase subunit Srb10): srb10delta (deletion, Other) PMID:29852001
- srm1: srm1delta (deletion, Other) PMID:29852001
- ssp1: ssp1delta (deletion, Other) PMID:29852001
- swd1: swd1delta (deletion, reporter gene assay) PMID:29852001
- swd2: swd2delta (deletion, reporter gene assay) PMID:29852001
- swi1 (replication fork protection complex subunit Swi1): swi1-1 (disruption, Not assayed or wild type, Other) PMID:3481026; swi1-1 (disruption, Not assayed or wild type, Other) PMID:30759238; swi1- (unknown, Not assayed or wild type, cell growth assay) PMID:6587363; 3 more
- swi10: swi10::ura4+ (disruption, Null, Other) PMID:1475195; swi10delta (deletion, Other) PMID:18388861; swi10- (unknown, Not assayed or wild type, cell growth assay) PMID:24719968; 1 more
- swi2: swi2delta (deletion, Other) PMID:22042869; swi2delta (deletion, reporter gene assay) PMID:29852001; swi2delta (deletion, Other) PMID:15537537; 2 more
- swi3: swi3-146 (unknown, Not assayed or wild type, Other) PMID:30759238; swi3- (unknown, Not assayed or wild type, cell growth assay) PMID:6587363; swi3- (unknown, Not assayed or wild type, cell growth assay) PMID:24719968; 4 more
- swi5: swi5- (unknown, Not assayed or wild type, cell growth assay) PMID:6587363; swi5- (unknown, Not assayed or wild type, cell growth assay) PMID:24719968; swi5- (unknown, Not assayed or wild type, Other) PMID:2598273; 2 more
- swi6: swi6-115 (amino_acid_mutation, Not assayed or wild type, Other) PMID:22042869; swi6delta (deletion, reporter gene assay) PMID:29852001; swi6- (unknown, Not assayed or wild type, cell growth assay) PMID:6587363; 2 more
- sxa1: sxa1delta (deletion, Other) PMID:29852001
- tdh1: tdh1delta (deletion, reporter gene assay) PMID:29852001
- tea2: tea2delta (deletion, Other) PMID:29852001
- tma23: tma23delta (deletion, reporter gene assay) PMID:29852001
- tor1: tor1delta (deletion, Other) PMID:29852001
- trm140: trm140delta (deletion, reporter gene assay) PMID:29852001
- trm5: trm5delta (deletion, Other) PMID:29852001
- trm734: trm734delta (deletion, Other) PMID:29852001
- tsr401: tsr401delta (deletion, Other) PMID:29852001
- tsr402: tsr402delta (deletion, Other) PMID:29852001
- ubc12: ubc12delta (deletion, Other) PMID:29852001
- ubi1: ubi1delta (deletion, Other) PMID:29852001
- ubi4: ubi4delta (deletion, Other) PMID:29852001
- ubp14: ubp14delta (deletion, Other) PMID:29852001
- ubr1: ubr1delta (deletion, Other) PMID:29852001
- ubx3: ubx3delta (deletion, reporter gene assay) PMID:29852001
- ufd2 (ubiquitin-protein ligase E4): ufd2delta (deletion, reporter gene assay) PMID:29852001
- vsl1: vsl1delta (deletion, Other) PMID:29852001
- whi5: whi5delta (deletion, reporter gene assay) PMID:29852001
- wis1: wis1delta (deletion, Other) PMID:29852001
- yhm2: yhm2delta (deletion, reporter gene assay) PMID:29852001
- zfs1: zfs1delta (deletion, Other) PMID:29852001
- zuo1: zuo1delta (deletion, Other) PMID:29852001

Identifier: FYPO:0000470
Synonyms: decreased mating type switching during vegetative growth; reduced mating type switching
Parent terms: is a abnormal mating type switching
